Organism: Candida tropicalis MYA-3404
Source: Gene Ontology annotations
Aspect: biological process
Evidence codes: IEA electronic annotation

Genes annotated directly (1):
- MRR2 (Mrr2p): acts upstream of or within, IEA

GO term: positive regulation of cellular response to drug
Any process that activates or increases the frequency, rate or extent of cellular response to drug.
Identifier: GO:2001040
Parent terms: is a positive regulation of cellular process; is a positive regulation of response to drug; is a regulation of cellular response to drug
Regulates: positively regulates cellular response to xenobiotic stimulus
